# conversion of methionyl-tRNA to N-formyl-methionyl-tRNA

Organism: Macaca mulatta
Source: Gene Ontology annotations
Aspect: biological process
Evidence codes: IBA biological aspect of ancestor; IEA electronic annotation

The modification process that results in the conversion of methionine charged on a tRNA(fMet) to N-formyl-methionine-tRNA(fMet).

Genes annotated directly (1):
- MTFMT (mitochondrial methionyl-tRNA formyltransferase): involved in, IBA; IEA

Identifier: GO:0071951
Parent terms: is a charged-tRNA amino acid modification
